Organism: Arabidopsis thaliana
Source: Gene Ontology annotations
Aspect: biological process
Evidence codes: IEA electronic annotation

Genes annotated directly (2):
- FHA2 (SMAD/FHA domain-containing protein): involved in, IEA
- AT3G07260 (SMAD/FHA domain-containing protein): involved in, IEA

GO term: regulation of ribosomal protein gene transcription by RNA polymerase II
Any process that modulates the frequency, rate or extent of the synthesis of RNA from ribosomal protein genes mediated by RNA polymerase II.
Identifier: GO:0060962
Synonyms: regulation of ribosomal protein gene transcription from RNA polymerase II promoter
Parent terms: is a regulation of transcription by RNA polymerase II
